PRR18 (Homo sapiens): relations recorded in MSigDB transcription factor motif sets

PRR18 has its expression controlled by GATA1; GATA3; LMO2.